Organism: Homo sapiens
Source: GTRD 20.06 (part 3 of 4)
Method: at least one ChIP-seq meta-cluster of the factor in the promoter, -1000 to +100 bp from the transcription start site

Bound genes, continued:
MOGAT1, G2E3, CA5B, CIB4, MFSD2A, ETV4, SYNJ1, BUB1B, CRYAB, ENSG00000279193, SERBP1, KDM2A, FUS, ENSG00000241385, STRN, E4F1, LINC02343, ANKS1B, G6PC3, TLE5, BTD, PPP3CB, AC092567.1, CERKL, DIRC3,
RNU6-554P, ANKRD46, STXBP4, HEIH, MYO19, COL18A1, HOXC10, BAZ2A, ADGRE5, TYW2, SNORA68B, EFHB, PRKAA1, ENSG00000254929, SNRNP200, PSCA, ENSG00000130703, AC008991.1, IAH1, ZNF331, HLA-DRB6, MRPL32, AL591848.3, ETV2, KXD1,
RPS15A, ENSG00000231304, ENSG00000256825, ENSG00000235785, ENSG00000257545, SERINC3, H2AL3, ZBED8L, AC001226.1, PPP4C, PLD6, AL807752.5, LATS1, TTYH2, LOC101928618, CHPF, PEAK1, TOX4, MTMR14, PPIP5K2, GCC1, ZNF621, ENSG00000198106, PHB1, ENSG00000258666,
ENSG00000154874, ACAD9, TRAIP, ATP5MJ, RPP14, ZNF383, SMPD1, ARHGEF19, ZNF547, RNU6-620P, AQP6, AFG2B, UBE2Q1-AS1, PLEKHA8P1, BHLHE40, ENSG00000260729, MIR378H, BOP1, FASTKD4, AC010547.2, RNU6-302P, PHACTR4, CWC25, RN7SL502P, CABP1,
OLFM2, AKAP19, LEMD1, ENSG00000276784, NIM1K, PGAM5, FTCD, CCDC174, ATP6V0A1, AC092634.4, ENSG00000229976, TVP23B, HUS1, MLST8, ABTB1, RBM22, RASA4, ZNF703, ENSG00000261514, ANKRD36, SLC16A12, SLBP, LINC02175, NEK7, MIR3153,
LINC01554, MRPS15, CACFD1, ADAP1, HAR1B, SNORA75, NTF3, STK17B, ENSG00000279719, NDST1, LTAP1, COQ4, PIEZO2, SDC4, SELL, HLA-DQB2, ABI1, SNX12, FKBP1B, ACP2, DNAJB4, HMOX2, PCK1, IL4R, ENSG00000279368,
TPRXL, SCAI, ESYT1, ENSG00000224911, AC009961.1, NBPF11, ERICH1, EIF4H, LAPTM5, ENSG00000232480, ENSG00000273049, MAPK8IP2, AC021491.1, LOC100418723, ENSG00000279976, AC027237.4, CCDC77, ARL6IP6, PPP6R3, NRXN3, ENSG00000253047, ARHGEF18, PPP1R27, TFAP2A, SORBS3,
VMA12, ENSG00000256377, ENSG00000115239, COLEC11, MRPL9, ENSG00000279610, AC004471.1, NR4A2, XRRA1, KRT15, MIA3, LRIF1, METTL17, RN7SL100P, CUL4A, TOB1, MBLAC1, MMP16, SKP2, ENSG00000228404, HEATR6, WFDC3, MRPL3, PCGF3-AS2, NMRAL1,
DZIP3, MYO7B, CBFB, SALL3, PSD4, ENSG00000238755, TRBV6-1, UBR5, CYBA, TXNIP, ENSG00000268486, BCAS3, SNORC, RPL32P24, ADAT1, MIR3944, MIR759, SYTL1, HEXA, TIMM23B, PIPOX, DHDDS, CEP89, ITGB8, AC098614.1,
CALM3, MST1L, SHISA9, HJV, CYB5B, LINC01950, LOC389602, NDUFB5, ENSG00000258465, RN7SL364P, ATP13A4, PPP2R3B, CIZ1, MRPL51, RNA5SP258, ENSG00000271525, AL023806.1, SRP9, RPL32P6, H3P7, RIN2, SRFBP1, PDE8A, TRMO, ENSG00000261884,
ENSG00000263312, HINT1, DMRT1, COMMD1, MOB4, HS6ST2, ENSG00000229388, JRK, PHF11, SPG21, PPP2R5B, SLC2A4, RPL14, RPL9, BPTF, PI4KB, CCDC88C-DT, CAST, SCLT1, ATPAF2, CPEB4, CKB, ARFGEF1, RNU6-492P, AL121796.1,
RETREG1, LINC00303, ANLN, ENSG00000212743, CYP4F11, KRT223P, MKRN2, COL6A3, SRP72P2, ENSG00000241991, SULF1, SLC30A9, TIAM1-AS1, AC100810.3, SIGLEC7, PROM1, MACC1-OT1, ERBB2, EFHC1, AC239799.1, ENSG00000228615, ENSG00000263684, GABPB2, ITIH4, WWOX,
SUGT1P3, MED20, ENSG00000264527, INTS10, PLK3, ZNF414, ENSG00000248275, POLE4, FGGY, LSM6, WDR37, IARS1, FIGLA, UCHL5, MIR4531, SLC9A5, ENSG00000267416, C1GALT1C1, ENSG00000253269, ALG5, BCKDHA, SFXN3, SERINC4, ENSG00000248903, AL034428.1,
CNOT8, ELMOD2, RP9, TRIM73, TMEM50B, ANGPTL8, CSK, CCNT2, LIN7B, IQSEC1, AMZ1, ZC3H6, ARHGAP11B-DT, TAFA4, ARHGEF17-AS1, GDF15, OSR2, UNC5A, ZNF8-DT, PARAIL, RDH11, BMAL2-AS1, ABCC13, MARVELD1, MIR6888,
PPCDC, TBPL1, ENSG00000268173, ENSG00000236156, ENSG00000258210, LSM8, TDRD3, MFF-DT, NIBAN1, LRRTM2, LDAH, ENSG00000273184, ENSG00000238040, ENSG00000250815, RWDD3, ENSG00000256103, CIC, ALOXE3, H2BC10, FNBP4, AC114803.1, ATG14, FOXA3, TRIM37, UBE3C,
MYCBP2-AS1, CSF1, FA2H, ENSG00000226036, LINC00570, NUP88, AC018552.2, LOC124903026, PTBP2, ANKHD1-DT, OSTM1, ANKRD18B, LENG8, FTH1P2, ZNF141, ENSG00000229758, PBLD, UBN1, CSRP2, MRPS31, CDC123, LOC101927702, AL132655.3, SNX5, ZNF451,
MGAT4A, ENSG00000259086, CPSF4, PRRC1, GP9, COPA, EVPL, RBM8A, ENSG00000242687, EIPR1, C6orf89, NREPP2, KCNN1, C9, ENSG00000278144, SPTLC1P1, SNORD70B, RNU6-919P, AC008154.1, SLC44A2, ENSG00000223398, ALDH1L2, LCNL1, HAGH, ENOX1,
RYR3, CD82, CCDC14, RPL7L1P8, CYP4F8, SGCE, PABPC4L, RNF150, DBR1, DAB2IP, C6orf47, IL19, PLEKHM1P1, DHX32, TLE2, TASOR, PFKFB3, ATG2A, IFFO1, H1-9P, COA7, ENSG00000267532, ANP32B, RNF225, MFAP3,
SSH1, WSB2, ASB8, CYB561A3, DGAT1, TSACC, CDCA5, CA2, EEF1AKMT1, DPP4, PTOV1, SMCO4, PNPLA8, CHD9, PKP3, RUSC2, ENSG00000271025, OAS1, ENSG00000230157, PUS1, NAA25, ENSG00000258074, TMEM14A, ENSG00000259863, AC128709.3,
FER1L6-AS1, RAB5A, ALDH1A2, POGZ, SRGAP2, SMPD4, ENSG00000231909, ENSG00000169093, LOC124906013, CFAP52, SNHG10, DPH2, LAS1L, FGF5, ANKRD26P4, TRGV7, RN7SL359P, BRMS1, FANK1, ENSG00000206417, SACK1G, ENSG00000220370, ENSG00000237945, ESR1, ENSG00000272679,
DGUOK, POTEH, WRAP73, CETN3-AS1, TMC6, ZNF596, SAXO5, CASC3, SLC6A6, SNAI3, DNAJC22, PPM1F, RBAK, AC117394.2, EMG1-1, WDR35-DT, IL17RB, ENSG00000235679, METTL4, ENSG00000280042, H1-4, AC019197.1, ERP27, NFIB-AS1, NMRAL2P,
ENSG00000260803, RPL19, CEP95, CCDC87, AC005841.1, LOC101927040, ENSG00000250801, AP001505.1, GPR108, COQ7, MIR4453HG, LOC105369595, STRC, TMEM14B-DT, GATB, TSNAX, WASHC2A, CAPN7, LOC105373888, VPS28, TOR1B, ARL6IP4, NEAT1, LINC03041, GALNT3,
ENSG00000235944, EEPD1, HIRIP3, BMP2K-DT, ENSG00000197912, BTK, RPL13AP11, LINC02124, RWDD1, LRFN4, UPF3A, ADORA1, DMAC2, ENSG00000279117, ANO6, SLX9, KCNIP3, AC104758.2, C10orf95-AS1, ENSG00000270492, SELENOW, ENSG00000253422, FP325332.1, ENSG00000280217, FJX1,
GET1, AL358933.1, SIX3, ENSG00000280265, INPP4A, MIR369, NGLY1, NPAS2, DDX59-AS1, MKNK1, RNU6-927P, PYROXD2, SMIM29, TBX6, THBS1, AC073896.4, ECM1, C1orf226, AC100778.3, DNAJC16, TBC1D8, METAP1D, PXMP2, ATXN7L1, TXNL1,
FSCN2, ITPR2, FGF22, KCNC1, ENSG00000261553, LINC01711, CFAP61, STRN4, DYRK3, CHILL1, PRNP, ENSG00000249679, ENSG00000271380, ENSG00000263345, SSTR5, RABAC1, AC020909.3, ENSG00000280607, GTPBP4, ENG, ENSG00000241907, LOXL2, TIGD1, AP001442.1, ENSG00000283529,
HOOK2, PROM2, INF2, ENSG00000274059, RPL7AP83, SGPP2, FN3KRP, MIR1225, MIR4733, BCL2L12, LAG3, ATR, EPCAM, MLIP-IT1, FAUP4, MLC1, CD69, AP3S2, SLC39A11, PBRM1, ENSG00000228323, MFSD8, MAN2C1, LCMT1-AS1, SRR,
ENSG00000258777, ING3, HEXD, ENSG00000254010, GCNT2, LOC390332, NFKBIA, KRTDAP, ENSG00000159216, ATP6V1G2, ANO8, SRD5A3, ZZEF1, EMD, GMIP, TPM1, KIAA0513, SVIL, NOP58, RNF168, TPM4, ATF6B, AC144831.1, TRIT1, ENSG00000266561,
DNAAF4, FBXO38, MIPOL1, DNAJB2, ANKRD24, SMG7, HNRNPL, CARD10, WDR86, ZNF444, MIR1538, MCF2L2, THY1, LASP1, ENSG00000260932, PRKAB1, PLS1, RAP1B, AC092376.1, MMUT, ASPH, PDXP-DT, SPAG16, PAIP1, BARHL1,
ESCO1, ENSG00000233806, RDX, FDPS, BUD13, SYNCRIP, USP54, SULF2, HIST1H3C, RPL36A-HNRNPH2, AC093726.1, TMTC4, AL445223.1, TRIM55, KCNE1, FBH1, TTYH3, ZSCAN29, HPN, CENPE, PRR29-AS1, FASTKD1, AC005013.1, RN7SL4P, AC010976.1,
RELT, TMLHE, COMMD7, GDF9, TNRC6A, TOLLIP, SHMT1, GP2, MAMLD1, AL139035.1, ZNF354C, SRSF10, SEPTIN7P2, LOC729732, LOC105369885, AC012038.1, NFKBIB, AL117332.1, PPP5D1P, BLVRB, RHBG, ITGA7, ZNF517, ST6GAL1, BOLL,
AC012560.1, RPS13, TLK2, DUSP23, RHBDF2, TTLL11, CCDC28A, IMPACT, GSE1, MED18, ENSG00000253125, FAM227B, ENSG00000278962, AANAT, NR1H3, ENSG00000260735, GNA11, EPB41L2, LHFPL5, ULBP1, TBC1D16, CDHR5, LOC100506235, LOC100505942, ENSG00000234457,
ENSG00000272741, VWA7, AC132872.3, RNU7-181P, ZNF805, NBPF9, CDC27, ENSG00000236146, HCG27, CLK2, RNU6ATAC11P, MRPL13, ENSG00000230284, TOR1A, CLU, RTBDN, PGA3, AL161669.3, LINC02984, HMGCLL1, NBPF19, ARHGEF17, RNA5SP488, FKBP14, RPS29,
CARS2, ENGASE, MCM3AP-AS1, LOC105379100, AL022323.5, ENSG00000261419, YKT6, EIF4B, DEPDC5, FILIP1L, GNB2, MIR6811, ACAA1, THAP12, PLEK2, ENSG00000260371, ENSG00000262728, MC5R, ATP5PO, AC010761.2, TMX3, ARVCF, ACSM5, TNFRSF1B, FAM161A,
NRP1, MECP2, FADS1, HCCS-DT, MIR7854, DNAH10, ZNF646, C5orf15, NAA40, CES4A, RGMA, LOC101929657, ENSG00000235224, CLP1, RNU6-813P, VILL, EMG1, AC016257.1, EIF2AK4, ENSG00000267570, PKIB, PRPF18, IGHA1, SAP30-DT, ARID2,
ANKRD61, NPAT, AC069213.1, CS, AIFM1, ILRUN-AS1, PROS1, BMP2K, NFKBID, ABCC5, PKD1L2, TMEM238L, ARFGAP1, ARL8B, ENSG00000227589, JADE1, AOX1, ATP6V1C1, PAN2, HLCS, ENSG00000257852, ENSG00000280408, TANK, UBA5, MVB12B,
IGFBP3, ENSG00000224361, SLC22A12, TPST1, GMPSP1, SRGAP3-AS3, UBXN8, LIMD1, AC008764.7, ENSG00000225345, ELMOD3, ENSG00000224505, AGBL5, LURAP1L, SLC39A13, ZKSCAN8, AP001160.2, VSIR, RASA2-IT1, AMBRA1, LOC100131496, NIT1, ENSG00000258529, URAHP, SBDS,
TMEM14C, EIF3J, ENPP2, HERPUD2-AS1, ADPGK, MARCHF10-AS1, ERAL1, METTL8, ZFP30, NBEAL2, ENSG00000199883, AL033381.1, LINC01513, RASD1, MBD2, AGRP, TENT5C-DT, FAM76A, LIPT1, LSR, SRCAP-AS1, IST1, LINC00886, ENSG00000227262, RPL32,
RAPGEF5, ASB15-AS1, DGKE, DNMBP, LRRFIP1, AMD1, ENSG00000228601, PTPRCAP, PTTG3P, TMEM232, ANTXRL, POLG, AC016773.1, AC005899.6, SFXN2, ENSG00000213997, PLIN5, LRFN3, DNM2, VWDE, ENSG00000267376, ABHD16A, CENPW, LSM5, GPRC5B,
RNU6-88P, ENY2, XTBD1, NBR1, MROH1, KLHL22, MIR6761, CDKN2D, CLPX, MAB21L4, AC016027.3, DOT1L, SMYD2, PINX1, SATB2, ENSG00000257489, ZNF213, ITGA3, TOB1-AS1, CCDC88C, PIGH, EEF1A2, BCOR, BEGAIN, UBE2E2-DT,
TRAPPC9, PPY, NOS1, AFDN, ENSG00000262959, CPLANE2, AC027277.2, MELTF, SOCS4, ATP6V1A, AC114730.1, GORASP2, CREB5, ENSG00000270705, SPOCK1, NUB1, LOC124902752, TMC3, MCC, ESRP1, ENSG00000270802, SCN1B, CLPSL1, SMIM14-DT, QTGAL,
MGAT2, ERICH6-AS1, TOP1MT, AKT1, SLC16A13, PARPBP, AL109811.4, MAP2K2, SNHG20, RIPOR2, TIMM17B, IL9, LOC105370792, AC135050.4, NID2, KCNMA1, SRC, ANO7, AC113608.2, ENSG00000227486, LGI3, AK2, MUC13, SLC67A1, LGI4,
CD84, SYT5, RPL5, AP001625.2, PTPN18, ABCA17P, AL162424.1, ZNF219, SLC60A1, BCAS4, EFTUD2, TK2, FSIP1, DCPH1, NR2F2, RN7SKP103, LMAN2, SNHG17, CREM, DNAH5-AS1, MAJIN, YPEL5, RNU6-645P, DTX1, ENSG00000272762,
S100A8, ST3GAL5, AL161937.1, FLJ30679, RPL23P11, RPL36, TNIP2, GNS, C8orf44, C4orf33, SERPINI1, SHISA5, NAA20, HGH1, ENSG00000235685, HMG20A, MUC5B, MIR6829, LOC124900557, ALG10B, ENSG00000255508, CHSY1, LINC00957, GUSBP11, ASB1,
NUDT12, ENSG00000271100, KPNB1, SEMA7A, TSPAN10, ENSG00000281348, CHAMP1, POLR3E, LAP3, SMARCC2, ABCF2, NOXA1, ANKHD1, ENSG00000201010, KIF3B, ENSG00000259232, USP18, ARPP19, PLEKHB1, HEMK2, HNRNPLL, TMEM263, NME4, ENSG00000226261, UTP3,
CYP4F3, AC004908.2, LINC01968, SCAPER, GFOD2, ZNF416, SQLE, CLK3, FBXO4, CD19, OR9S24P, ERBIN, UTP14A, ENSG00000260899, SCTR-AS1, ENSG00000254906, SURF4, ENSG00000223595, ST6GALNAC6-1, MADD, LRRFIP2, AL132855.1, ANAPC7, KRT13, TRPV2,
AOPEP, TRIB1, NUTM1, ENSG00000268107, MIR5699, SLC25A25, SLC34A1, TMEM44, RPS12P7, SMARCD2, MLLT1, SLC30A1, AFMID, TBCA, MSH5, AC027644.3, MCRS1, MBTD1, GHDC, CLTB, B4GALNT1, KLHL21, ILK, LOC124904522, ENSG00000140650,
PGLYRP2, CHST12, SUN2, TMCC2, LOC124900339, FBXL9P, PPA2, MIR6126, GANC, MARCHF8, RND2, GOLGA3, MARCHF4, SLC47A2, ICAM2, GSAP, ENSG00000268400, AC008121.2, ZNF586, RBM15B, WDR53, AGL, P2RX7, LINC00853, SLC35E4,
MAU2, GNG12-AS1, DEPDC4, LYSMD1, SSBP1, CPSF3, MRTFB, CEP295, LINC01300, AC124067.4, ENSG00000228835, DBNDD2, ZNF546, KAZN, KIF1A, ADGRB2, SMAD3, CFAP221, KBTBD11-AS1, B3GNT4, MYH9, CFLAR, CCDC192, DSTYK, MLXIPL,
ZNF395, MSLN, SMKR1, CRAT, TENT5C, TK1, LOC124902280, OTOR, FBXO10, NPHP3, DIP2A, ENSG00000257657, SETD5, AP003419.3, CLUH, TACO1, ENSG00000236908, H2AC10P, CTIF, ACAD11, NT5C3A, FGFR2, AGTR1, MPHOSPH10, AP001619.1,
ZNF614, AC064799.2, ENSG00000280987, DENND11, ENSG00000218713, TUBD1, CMPK2, COL9A2, GPR3, AC008686.1, CEP135, PRTG, MTCP1, TATDN2, COLGALT1, AC133961.1, SLC33A1, LINC01145, AC087481.3, ENSG00000256151, BRF2, SCN1A, YY1AP1, AL139246.1, ARHGEF37,
ADNP, ENSG00000233711, SLC25A29, SLC9A2, COPS2, EPB41L5, LSS, MIR9500, GALK1, GCNT3, PSMA7, SEMA6A, USF2, DPF1, KDF1, ENSG00000221961, HSD17B6, CALCA, DBNDD1, SCAMP5, ADAMTS15, FBLN5, AL451042.1, AP005137.2, MSI2,
AC100788.1, SRMS, RABGEF1P1, ENSG00000256248, TTI2, ENSG00000214900, PIAS3, GRIPAP1, AHDC1, TMEM132E, ARMC2, ENSG00000229857, PDE4DIP, EYA3, UQCR10, TMEM248, ARK2N, ENSG00000253683, BECN1, USH1C, RBM45, BUB1, TES, CHP1P3, ZGRF1,
ENSG00000277826, SBF2, NAPEPLD, AC087164.1, SERTAD4, TM4SF19-AS1, ENSG00000235151, EGR4, RNF31, SMO, CHCHD6, DTD1, FZD7, RGS12, EPM2A-DT, POLQ, ZNF391, EXOSC3, LAMP1, STARD13, ASXL2, ABCB1, MAN2A2, RRP15, GYG2,
FUBP3, H2AC14, POT1, HPCAL1, SNHG7, TXN, ENSG00000215049, LRRC23, THEMIS2, NPPA-AS1, ENSG00000270612, PROX1-AS1, CIDEB, SRRM2, SDSL, ENSG00000227775, EPHX4, CISH, HSPB1, RN7SL44P, CATIP-AS2, PCDH9, ELAPOR2, ANP32A, FAM3B,
SUB1, MIR3195, TRAV8-6, TXLNA, OTULINL, ENSG00000256966, IER5, ZNF224, RAVER1, AXIN2, AC145285.3, RASL10A, ENSG00000167807, CHEK1, MIR181A2HG, AC005954.2, SNHG33, PER1, SYCP2, ENSG00000228782, MAT2B, MIR635, TPD52, NDUFV1, AL357127.1,
TJAP1, CAMK2B, ORAI1, MOK, ENSG00000279840, ENSG00000279865, AC005523.1, LAMB1, AC127522.1, ENSG00000255933, PGAP2, MTPN, BMERB1, ENSG00000261471, AC026336.3, LGALS3BP, ANKRD11, MIR27B, STX18, GPRACR, ACP6, KLHDC2, ENSG00000228481, COLCA1, ARHGAP17,
ENSG00000280240, ENSG00000256810, CNGA1, CAND2, FBXO36, MAP7D1, ZFP3-DT, PACS2, IPPK, HCG25, ENSG00000224321, STK38, COX10, DLK1, C9orf50, ZNF524, RHBDD2, TNNT2, ENSG00000180610, DOHH, AL160313.1, ZNF821, MDH1B, DPH1, ENSG00000235052,
KLF7, GLRX, FAM114A2, TRIML2, GASK1A, RPS24, MIR3150BHG, SESN1, KIF18A, NRAS, ASPSCR1, TDRD7, NUP133, CIMIP6, AL023803.3, C19orf73, NOSIP, ENSG00000248846, MAP3K13, SMG6, NSMCE2, AL023693.1, BRD2, SNORA28, RNU6-758P,
IGHMBP2, ENSG00000255254, TBC1D9B, ZNF529, HOOK3, AC010333.3, LPGAT1-AS1, AC073133.2, FBXL3, TRAPPC1, DIABLO, SMIM29-AS1, AK9, ETNK1-DT, GTF2I, SLC25A40, ASTN2, PPFIBP2, U2SURP, PDHA1, ADPRHL1, SUMO2P14, UBXN10-AS1, PCK2, CRNKL1,
STPG3-AS1, RIC8A, ENSG00000267324, ZNF165, LPAR6, PIGL, ENSG00000270249, PFDN4P1, THOC5, SLX4, FTX, LINC02418, MARCHF5, SENP6, STKLD1, NPNT, RAB23, TPRN, KIAA1191P2, SAP30BP, HNRNPD, FFAR1, SHPRH, ENSG00000223721, RNU4-1,
AC019131.2, ZNF223, RHCE, RAB29, DNAJC14, ARIH1, HNRNPA1, ENSG00000261395, NAXEP1, LOC646012, ITLN1, GET4, ELOVL4, RELL1, CFAP44, ENSG00000253477, ALDH1B1, OTOF, USP53, TM4SF19, PPP6R2, TACC2, ENSG00000263370, MRTO4, ALDH3A2,
TSEN54, TOMM40L, MN1, FAM20A, ZFYVE19, USP36, CROCC, DLAT, AC066613.1, RPH3A, COX7CP3, AC233280.1, CLCN3, ARHGEF4, LOC101928924, GS1-24F4.2, TRAPPC14, SYNE1, ATL2, DNAI4, RASSF5, LOC124900372, SUPT3H, HPS5, ANKS6,
TRMT5, TBC1D28, SDK1, RBM28, RNVU1-27, ZBTB8A, SEC11C, MAML3, CAPN8, MRPL35, ERLN, FADS2, ENPP1, MYO1H, ENSG00000224358, FASTKD2, PEPD, AC012368.2, STEEP1, NOC4L, RNA5SP445, AP4M1, DPH5-DT, LOC105375556, STAT1,
AP3S1, GUK1, UBE2F-SCLY, HSDL2, FBXO25, MAP4K3-DT, CAPRIN1, SHROOM2, NDUFAF2P1, GSG1L, CRACD, ACADM, AC027045.2, TRABD, PALM, RASGEF1C, IER3, RFX8, CALB2, TMEM82, ADGRE2, PLXNA3, SPAG11A, SDF4, ZNF692-DT,
PLAGL2, PRKAA2, PLEKHA6, PEX19, LOC124904974, INTS3, MRPL52, PPP6C, PLPP5, GABARAP, PRMT2IP, GTF3C4, GNG5, ENSG00000277766, ABHD18, VAMP8, EHHADH, SEC14L1, CCNA2, AL139241.1, POMGNT1, KATNA1, SPATC1L, WDFY4, SLC43A2,
MIR604, GSDMD, AC060765.1, TUFM, VWCE, ENSG00000228144, NELFCD, SLCO4A1, MED26, PAFAH1B3, LMCD1, RBKS, ANKHD1-EIF4EBP3, HDAC5, ERBB3, ATP6AP1, PPFIA3, MDM2, EZR, CNOT10, CCDC191, SLC27A2, ITGB7, PSORS1C1, SDR42E1,
RESF1, RIN3, MYO1C, PPM1D, SPNS3, C9orf72, DRAM1, SH3PXD2A-AS1, AL390719.2, CELA3A, AP3D1, MAN1C1, CPEB3, LOC100289230, LINC01819, ERN1, GMDS-DT, USP40, AC091849.2, ENSG00000276963, PRKD2, MTATP6P26, GNG7, RFC1, GIN1,
TSEN15, GFOD1, STOM, EPHA4, POLD2, ENSG00000232117, ADCY3, PSMB6, CTB-30L5.1, PSMB7, AL357558.1, CTU2, CDKL3, CENPK, ENSG00000228154, TLN2, TTC4, GFAP, UPF3B, EIF2AK3, CARMIL2P1, IFT54, TCAM1P, PLEKHA3, RHEX,
KIAA1143, RUFY3, ANKRD27, ATAD2B, UNKL-AS1, IL5, PTPRJ, ENSG00000227706, RN7SL799P, AC087289.4, ENSG00000253968, ENSG00000212555, ATG12, MRNIP-DT, NHERF1, ENSG00000253266, LRMDA, TGFB2, SLC25A33, ENSG00000243832, TM7SF3, PHF8, YARS2, RPSAP73, MAP2K1,
RTN4, ENSG00000258982, MTTP, SPATS2, ROR2, YWHAZ, SDK2, ENSG00000260927, MIR5093, B3GNT2, PTPRG-AS1, LOC124900192, ENSG00000258130, AL513327.1, CACNA1A, DCAF7, RPL17P33, AC003043.1, GLDN, CHURC1, NTRK1, TTLL3, AL121772.3, AC104758.5, BLOC1S6,
YPEL2, TMEM131, SLC35D2, TPRKB, AC009407.1, DRG2, EPHA1, Z98752.4, KLHDC7A, ENSG00000224614, EPN3, CAPN13, SRD5A2, MADCAM1, CA5BP1, ZMIZ1-AS1, ENSG00000227702, GMPPA, PADI3, GLI2, TESK2, DSCAM-AS1, PAX7, HNRNPU, ARID1A,
CSTPP1, ENSG00000204429, SS18L1, AP003550.1, ENSG00000233695, TACR3, ATP5ME, FCHSD1, ENSG00000203761, NPM1P49, RNU6-541P, CYP2E1, CHAC2, INTS8, TATDN1, EIF3C, AL390726.3, H3C8, CREBBP, AC115618.2, SSBP2, ENSG00000255054, EIF2B5, ENSG00000232022, ENSG00000231196,
AKNAD1, NDUFB2-AS1, ADA2, ADAMTS7P4, SAP30, RND3, VPS18, FAM131A, ARHGEF10, AC068025.2, ST3GAL1, NEK1, INPP5A, LINC02279, HGS, RTN3, ATP5MK, ANKLE1, ZNF225, ZNF609, RAPGEF1, ENSG00000257303, THAP7, ENSG00000267180, PARP10,
ENSG00000245750, GALNT12, GTF2IP4, MCIDAS, ENSG00000250940, COL26A1, AC010531.5, RNU6-955P, NAALADL1, TOR3A, SYNJ2BP, FTLP12, EIF3G, EIF1B, ENSG00000204904, CUL9, ENSG00000230091, AC040934.1, PTEN, RASGEF1B, ANGPTL7, RFK, EHMT1, AC130343.2, SLC68A1,
COL12A1, AJUBA, RPL17-C18orf32, AP003396.3, ENSG00000255439, MCEE, CLNK, PPFIA4, NCK2, SLC6A14, LINC01910, RN7SL785P, KMT2A, DYNC1LI2-DT, PKD1, ADAM19-AS1, AC104532.2, ADAMTSL4, RNU6-99P, ESRRG, SSBP4, ENSA, MLXIP, ENSG00000277492, FAS,
IRF5, AC068987.2, JPT2, INPP1, UGT8, CHLSN, CSE1L-DT, FLCN, RSPH1-DT, GEMIN5, CLSPN, NDUFB9, ZNF441, SYNDIG1, SLC29A3, ENSG00000262302, SMIM12, AL157392.3, ZFPM2, RNU6-7, OSGIN1, C2CD2L, ENSG00000214222, CASTOR3P, RAB8B,
WDR7, ITGA9-AS1, LRP8, LINC02908, AC108482.1, TRNAU1AP, CNIH2, PPARA, TDRD12, ENSG00000260404, FXYD7, CBX3P10, AC004528.1, ZNF75D, AHI1, CYB5R5, HAPSTR1, PCSK7, PHRF1, CDHR3, SNX1, PIK3R5-DT, LRRC59, NOL7, CAD,
UEVLD, SIK3, CAPN3, DIS3L2, SMIM7, MB21D2, KLKP1, SMAD1, BSN, RAB3A, ENSG00000218682, ILKAP, MYO1F, TTLL12, ZEB1-AS1, ENSG00000225870, FRA10AC1, MGA, KIF26B, ADAMTS9, USP7, DRAM1-AS1, DSP-AS1, UQCRQ, UBE2D2,
ENTPD1-AS1, PLA2G15, LINC00365, RBBP8NL, TPD52L2, MAP4K3, TPM3P9, LDLRAD4, GJD3, UBAP2L, UQCC3, PATZ1, ATP5F1B, TMTC3, SH2B1, ACP5, RN7SL811P, TMEM87A, ENSG00000256044, COX7A1, ANKRD34A, AC004832.4, ENSG00000230385, LOC101927572, PARN,
ENSG00000218672, ARGLU1, HORMAD1, CCDC88B, MGC16275, RPS19P2, ENSG00000260870, UCHL3, TOMM22, MKS1, ENSG00000204121, ENSG00000259515, ERFE, ENSG00000256632, HNF1A, OTOG, ZSWIM4, KTN1, RNU2-17P, TPT1, PPL, ARAP1, DNAJB11, PARP16, GGNBP2,
SLC9B1, KCNK12, ENC1, RMP24, AC025031.4, TCFL5, KCNK7, CBY3, SLC30A6, PHKG1, IVD, ENSG00000259712, KDM5C, EML1, ENSG00000273734, CGGBP1, AC096920.1, ENSG00000267188, CCNC, MRPL17, LYPLAL1, SPRY1, TAT-AS1, EPS8, NLRX1,
SERHL, SLC26A9, ENSG00000220804, PREP, AC015795.1, RN7SL328P, MYCBP2, FYN, TMEM132E-DT, AHI1-DT, AC027031.2, LNX1, ZNF169, GPR156, LINC01322, ENSG00000124224, PRDM10, IPO5, RN7SL692P, ENSG00000271412, EDDM3A, FENDRR, AC002563.1, AL357314.1, TRIM32,
TCEAL1, KCTD16, MRPL44, H1-1, ACOT7, RNU1-134P, AC009126.1, HRH1, SMARCB1, STARD3NL, TSC22D4, GSTCD, NOC2L, SOX10, AC120024.1, ETNK1, CCNI, PHACTR1, MIR4669, FAM20C, LINC01124, NPDC1, DNAAF8, RTN4RL1, OFD1,
SSC4D, CCDC90B, GGT1, MAST2, ENSG00000255182, RNU6-117P, RAPSN, ENSG00000170089, ENSG00000267292, MOCS2-DT, SLC7A1, LENG8-AS1, ZNF8, REG4, ENSG00000280968, ARRDC2, DSCC1, PRRG1, ENSG00000250061, APBA1, PARVB, ESPN, METTL22, LIPH, ZIC1,
ACSL1, HNRNPAB, AL512598.1, ENSG00000256514, ZMIZ1, EXTL3, CIB3, LOC124903372, PRSS2, CARMIL3, ENSG00000271853, LRRC37A3, FNDC11, AC040977.1, LOC100996437, LINC00917, OSTM1-AS1, PCYT2, FLNC, AC010327.5, CNGA4, ENSG00000133961, SIMC1, ENSG00000271278, ZNF251,
SORBS2, THOC2, IFT80, EGFR, MGAT4C, AC068533.3, KIF12, NSA2, PRPF6, ENSG00000258636, NEDD9, TRIDDENT, STK32C, ENSG00000105889, TMEM171, RNU6-283P, SLC10A3, SH3TC1, MIR3150A, PDPR, ENSG00000259799, ZFYVE1, ARPP21, ENSG00000223635, SLK,
ZNF543, AC022784.3, PRDM8-AS1, MIR3667HG, LINC01716, ENPP7P8, MAP4K5, SMIM28, OTOA, CALCOCO2, SCOC, PTTG1, PRH1, ENSG00000268510, MIR4675, MTF2, ENSG00000156273, THAP7-AS1, ARHGEF12, SLC48A1, MISP, ZC3H3, KLHDC4, CFAP68, KRT7,
SNX17, RN7SL681P, PRDM1, PLCH1, PLOD3, ENSG00000271232, HM13, LTBP3, KIF16B, CHML, SAMD10, CNPPD1, LYSMD2, ZNF23, TTC5, USHBP1, ENSG00000276141, RNH1, ENTPD5, S100A2, EPB41L4A-DT, ENSG00000224579, PPM1N, LINC01569, HASPIN,
ENSG00000201428, ENSG00000230021, FAM53A, FURIN, LOC124904890, PTER, ATP11A, GRID2, ALOX12, RIF1, ENSG00000262660, STX1A, NCAPG2, MRPS22, SULT1A1, PRELID3A, ELOA, ENSG00000259370, ZNF230-DT, ULK3, GIHCG, VDAC3, LINC02947, LARS2, CILP2,
SLC25A4, CTSC, JMJD1C, JADE2, CD109, NKAPP1, COBLL1, TNRC18, IQCB1, SPATA7, ZFAND2B, ENSG00000246250, MKLN1, SYVN1, POLD4, DHDH, SIDT1, ABHD3, CDC16, HSD52, BGLAP, MARK2, BRSK2, TAMM41, NXF1,
HDAC11, DNAAF19, H2BC9, ENSG00000259522, FAM185A, AQP5-AS1, DOK7, CFAP418-AS1, DOP1A, AC093152.1, AC025048.1, IFT46, MIPEPP3, ENSG00000187952, XYLT2, C22orf46P, NTNG1, VARS1, PDE1A, RN7SL87P, RIMS2, SHH, ERO1A, RECQL4, RUNDC3B,
LINC00345, ENSG00000178636, MDM4, ENSG00000188365, RPL3, LINC02762, RTL10, AC024075.2, KIF19, SLC46A1, SMG1P3, RN7SKP288, COL18A1-AS2, ANKS1A, TXNDC11, ZNF585B, CAV2, NDUFA5, SMIM5, AP4S1, ENSG00000277072, SNAPC5, ENSG00000253258, ENSG00000231020, SPECC1-DT,
PCSK2, P4HA2, RAP2B, AC008750.4, TTF2, LINC01258, ENSG00000267299, RLIG1, CBLL1, LRATD2, LINC00850, AC020978.4, AC100871.2, FDX2, SPTB, SLC37A4, CNOT12, POLR2E, TIMM44, BMP1, ENSG00000280893, ENSG00000255369, SPTBN1, EXOC3, TACC3,
SPATA20, FOXRED2, GTF3C1, TMEM106C, DMKN, WNT9B, LOC105274304, RBM43, PDXDC2P, TAF2, DEPDC1, CDC20, MRPL39, AL121845.4, NKAIN4, DAAM1, H2AC16, STIMATE-MUSTN1, TRPM4, NELFE, TASOR2, FOXJ3, LY6G5C, EEF1A1P23, SUPT5H

Factor: PAX2 (paired box 2)
